# iritis

Organism: Homo sapiens
Source: Harmonizome dataset DISEASES Text-mining Gene-Disease Association Evidence Scores
Set type: disease
Association: gene-disease associations from automated text-mining of biomedical literature
Measurement: association by text-mining

Genes (35):
- MRAP (melanocortin 2 receptor accessory protein)
- SRP72 (signal recognition particle 72)
- TNFRSF4 (TNF receptor superfamily member 4)
- CNOT1 (CCR4-NOT transcription complex subunit 1)
- PHB2 (prohibitin 2)
- HLA-C (major histocompatibility complex, class I, C)
- EYS (EGF-like photoreceptor maintenance factor)
- ACP2 (acid phosphatase 2, lysosomal)
- TNFRSF1B (TNF receptor superfamily member 1B)
- NDEL1 (nudE neurodevelopment protein 1 like 1)
- SERPINB8 (serpin family B member 8)
- CARD8 (caspase recruitment domain family member 8)
- CRYAB (crystallin alpha B)
- PSEN2 (presenilin 2)
- SAG (S-antigen visual arrestin)
- DEK (DEK proto-oncogene)
- KCNAB2 (potassium voltage-gated channel subfamily A regulatory beta subunit 2)
- CD4 (CD4 molecule)
- NOD2 (nucleotide binding oligomerization domain containing 2)
- SLPI (secretory leukocyte peptidase inhibitor)
- MLLT1 (MLLT1 super elongation complex subunit)
- SERPINB6 (serpin family B member 6)
- EXTL3 (exostosin like glycosyltransferase 3)
- ACE (angiotensin I converting enzyme)
- HLA-A (major histocompatibility complex, class I, A)
- SERPINA4 (serpin family A member 4)
- NDUFA5 (NADH:ubiquinone oxidoreductase subunit A5)
- OR4F29 (olfactory receptor family 4 subfamily F member 29)
- CSF3 (colony stimulating factor 3)
- COL6A1 (collagen type VI alpha 1 chain)
- CD79A (CD79a molecule)
- NTF3 (neurotrophin 3)
- HLA-E (major histocompatibility complex, class I, E)
- HLA-DRB5 (major histocompatibility complex, class II, DR beta 5)
- NLRP3 (NLR family pyrin domain containing 3)
